Transcription factor: SP3 (Sp3 transcription factor)
Species: Homo sapiens
Database: ChEA3 tissue library, liver
Content: genes co-expressed with the factor in samples of this tissue

Co-expressed genes (300):
SMARCAD1 PIKFYVE SF3B1 SCAF8 SENP6 LNPEP PTAR1 KIDINS220 USP25 MIB1 DMXL1 DYRK1A SMARCA5 MATR3 CAND1 PTBP3 HIPK1 TNKS2 MTREX DNAJB14 PJA2 PANK3 FAR1 LEMD3 MARCHF7
VPS13A PDS5A SMC5 OSBPL8 MEX3C RIF1 LTN1 DDX6 ZNF12 DHX15 KDM3B SMCHD1 PRPF40A ERBIN MAP3K7 RELCH RANBP2 STRN TRIM33 CASD1 TRPM7 TRIP12 PPP6R3 RICTOR KDM4C
MED23 SNX13 ZSCAN12 SLK DDX17 CEP350 ZZZ3 CLTC ZNF678 XPO4 BTAF1 SIKE1 TNKS ZDHHC17 TASOR USP34 ZNF776 ARHGAP19 CAB39 LIN54 GAB1 AKAP10 DCP2 ATAD2B INTS2
ZFYVE16 PKN2 ZNF518B CEP97 LATS1 APC CEP120 MIER3 SP4 N4BP2 ATM AGFG1 HIPK3 IREB2 SLC30A6 ARFGEF1 UBR5 FEM1B OGA EPC2 RALGAPB UBA6 EXOC5 ZNF510 RASA1
TCF12 NUP58 ZNF146 BRWD1 RPL7AP10 ARL5A CEP192 AFF1 ZNF721 CAPN7 ZBTB11 POLR2B CNOT1 RSBN1 THRAP3 ATP11B STT3B PIGN WDFY3 MORC3 BACH1 ASCC3 SESN3 ALS2 UBR1
ZGRF1 ADAM10 ACAP2 CHD1 NRAS GTF3C3 BLTP1 QKI XPO1 AP4E1 ZMYM1 MKLN1 SETX SECISBP2L FOXJ3 ZNF304 BCLAF1 G3BP2 ZNF772 UBXN7 DICER1 BIRC6 CLASP2 USP24 AKAP11
MAP3K1 ZNF551 RAPGEF2 ZNF711 RANBP17 WDFY1 PRDM10 FNIP1 ATF2 APAF1 TOP2B ZNF207 RB1 GPBP1 DPY19L3 DLG1 REST PRR14L SCAF11 FUBP1 FBXO11 SPAG9 MTF2 ZNF451 SUZ12
RAPGEF6 FOXN2 MGA TIA1 MYSM1 ZNF730 PPIP5K2 U2SURP PICALM RLF ZFX CLCN3 ZDHHC20 WAPL SNX14 USP37 PBRM1 DHX9 HSPA13 PCNX4 TOPBP1 MYO9A AHCTF1 HP1BP3 MTX3
EPS15 WAC UHRF2 ZNF197 DNA2 SMAD4 ELF2 MED13L WDR11 FBXO34 AGPS PUM2 VEZT MAN2A1 ZNF418 BTRC INTS6L FRYL PRMT9 POLR2M DDHD2 ZKSCAN8 MAP3K4 BIRC2 SLC39A10
KDM6A YOD1 MFAP3 GAPVD1 LCOR USP9X ADNP2 FBXO30 PPP4R3A WASHC4 SCYL2 LRBA UBR3 CKAP5 TM9SF3 RPS6KB1 MSH6 SOS1 CDC27 WDR26 GALC ZNF14 KLHL15 NUDT4 PAFAH1B1
CEP85L ZNF148 ZNF649 UBN2 ZC3H7A NUDT21 SLC9A6 SETD2 CSDE1 ATMIN NR2C2 UBE4A ZDHHC21 USP47 DMTF1 KDM5A STAG1 PHF3 ZNF737 TRAPPC11 HNRNPK KLF3 ZNF84 CAPRIN1 CHD9
MED13 CENPC YTHDC1 PRP4K ZBTB34 NPAT USP53 MFN1 RESF1 NUP133 PPP1CC KLHL9 TTC21B TMED8 RLIM PPP1R12A KRR1P1 LNPK NUP153 CPAP PAPOLA SLC35F5 NEDD1 ZMYM4 IKZF2
